abnormal anterior/posterior axis specification
Xenopus tropicalis, Xenbase phenotype annotations

Abnormal anterior/posterior axis specification.

Identifier: XPO:0103447

Genes whose perturbation gives this phenotype (2):
- ptprk (protein tyrosine phosphatase receptor type K): morpholino injection PMID:31934854; CRISPR PMID:31934854
- znrf3 (zinc and ring finger 3): morpholino injection PMID:31934854
